Organism: Homo sapiens
Source: Enrichr library ENCODE Histone Modifications 2015
Set type: genes marked by a histone modification in a cell type, from ChIP-seq
Resource: http://genome.ucsc.edu/ENCODE/downloads.html

Genes (2000):
GAS1, QTRT2, E2F5, RAB27B, PSME3, QRSL1, PTBP1, PORCN, ACOT8, NCOA7, CCDC174, PLEKHN1, MFAP3, CIT, ZIK1, AEBP1, SGMS1, CHMP5, ASCC2, DNAJB9, MIR564, HSPB8, TAF6L, PRKRIP1, BTN3A1,
CBFA2T2, CARMIL1, CUEDC1, TSPAN1, TMEM71, CDC5L, LPCAT3, PCK2, MMS22L, KLHL18, FLVCR2, ATP7A, CRPPA, SPG21, LITAF, TFIP11, MAPRE3, ZNF764, HSPB6, FBXL9P, CDKL3, AGAP2-AS1, TAOK1, C1orf35, RBM27,
ZNF205, CAND2, ATRIP, FKBP2, FIBIN, LOC100505648, NDUFA2, ZCCHC18, CFAP53, PREP, BBS5, FLYWCH2, ZNF101, LOC100287765, TGFB3, ZNF519, SIRT4, NAA15, C19orf12, ZNF354C, SMPD2, CACNA1C, PTPRF, MCMDC2, SMIM26,
IFI30, SLC25A14, EDC3, L2HGDH, TUSC2, BBS12, TNFRSF14, SAAL1, TMEM267, TOPBP1, PRKACB, PNO1, ATP23, JMY, MRPL1, LGALS8-AS1, ZNF252P-AS1, ZNF77, ATP6V1E1, CARD8-AS1, MRPS18C, POLR2J4, LOC641298, LOC100507032, ALG5,
LOC100505666, TRIM41, DRG1, NTNG1, ESCO2, ZSCAN12, PCYOX1, PRDM10, ZNF613, CCDC134, TNFAIP8, WDR55, PWP1, PRMT9, RUNX3, FCHSD1, ZNF830, ADAMTS15, NVL, HENMT1, WDR91, MRPL10, QPCTL, CENPP, FAM3C,
KIF3A, METTL2A, MRPS21, ATM, TRAPPC4, SMYD4, LRRCC1, ENTPD3-AS1, P2RX6P, GRIPAP1, MDN1, THOP1, DUT, TIMM29, LRP1, IRGQ, SRPX, DKFZP586I1420, DMAC2L, FUT2BP, ZNF426, EDN1, FAM229B, NFATC4, IL1B,
FBXO4, BCO2, PSG5, MTHFSD, MIR4257, ATG10, LOC285375, RNPS1, MIR3178, NAGA, CAMTA2, HMGCR, C2CD2L, SLC2A13, RBBP8, SEC14L2, TTBK2, ELP6, FLJ30679, PGM2L1, C2orf68, ANAPC7, PAK1IP1, PSMG4, NHEJ1,
ZNF883, MCM10, HELLS, PPP1R21, C16orf86, EFNA4, TYK2, TRAPPC2B, COPZ1, BMS1P4, ZNF717, NPHP1, TRIM33, ZNF700, LIMA1, MRPL55, APOM, TIPIN, GOLM1, MIR4466, ARL6IP1, POLK, STK36, TAF1A, TBC1D23,
CKLF, HSF2, TAF9B, TROAP, RBM12B-AS1, FKBP15, NDUFA13, PIK3R2, IFT22, CFAP68, PSMC3IP, FAABTP, CNPPD1, LANCL1, ENKD1, PIGU, SPATS2, TUBGCP4, LTBR, FDXACB1, AGAP11, MTAP, KRTAP4-7, CSTF2T, B4GALT5,
COG1, COQ5, SYF2, MIR330, SIM2, SLC39A6, PCDHGA7, EIF2S1, PCYT1A, PDCD2L, KDM4A, KBTBD3, MTOR, GPATCH4, ARL13B, TMEM126A, BAD, LINC00526, PLA2G4C, SVIP, MROH8, CFAP44, SPA17, NEK11, IL10RB,
RHOBTB2, CDPF1, LRP12, ZSCAN16, SF3B5, MRPL32, PLSCR4, TOP3A, CDIPT, LINC00028, NUP133, CBR1, RABEPK, AGK, HSPA13, TNFSF10, ZNF143, MAP3K13, DNAJA3, EFHD2, TNFSF4, TMX2-CTNND1, HERC3, DHRS1, JDP2,
RNF139, MIR4779, NSMCE3, RRP36, SDF2L1, RPL19P12, TADA2A, NUP214, PCBD2, TRIM9, MAP1S, PTGER2, PTCD2, LARS1, GNPAT, PEX13, ZBTB5, ZNF300, SUMF1, C16orf46, SNORA62, ZNF555, MIR4296, ZNF112, ILF2,
LDAH, LOC728819, PPM1M, PDXDC2P, GOLPH3L, NDUFB4, RNGTT, EFCAB13, VWA8, UBE2I, CENPH, KRIT1, ZNF333, FBXO47, FARSB, LOC643733, DENND6B, SCARNA9L, ABCD1, RRP1B, NUSAP1, MIR4651, FPGT, AKAP12, MCEE,
SFXN4, FASTK, MROCKI, METTL25, GALK2, APMAP, CYBC1, TUBA1B, NPRL3, PGAP1, GGA2, CCDC110, CPT1B, TTC27, NICN1, BRMS1L, IRAK1, ZNF141, GANAB, CCT8, DYNC2H1, NDUFAF6, HMBOX1, FBXL8, SEC24C,
LMNTD1, SIPA1, WDR37, SPEF1, HAUS7, FAM13A, RCOR3, ASTE1, KIAA0825, SLC25A46, FPGT-TNNI3K, ZNF749, NUP155, SNORD114-5, STEAP2, ZNF263, SPIN3, TSPAN10, ERICH6, TMEM45A, ZSCAN20, ALKBH4, MON1A, DLX2, RFK,
ZNF585B, BTN3A2, RAN, MCCC2, TMEM234, PAGR1, RPF2, TBC1D14, RILP, HSD17B11, EHHADH, LOC339803, GGT7, INO80, RAMAC, RTL10, SERTAD3, HHIPL1, SRI, HLA-H, HELQ, GMPPB, CS, XPC, ACYP1,
BBS2, GGCX, NIF3L1, ZSCAN21, PRMT7, CTH, IL11RA, DNTTIP2, ZNF527, SYCE2, CEP76, PGAM1, NENF, KDM6B, LOC100128822, SNX16, MIR98, CSGALNACT1, TERF1, MRPL38, METTL13, CDON, ITFG1, ZSWIM2, DEMA1,
VTI1A, EIF3J, SLC66A1LP, AMACR, UBA6, C2orf76, TRIAP1, XG, GLMN, RABGGTA, CAPN1, KBTBD7, PARP3, ESM1, CD320, PIAS4, TAX1BP3, HOGA1, DIS3L, TAF7, STK11IP, MBTPS2, MECR, ZNF75A, LOC219347,
LOC100133612, FLJ37035, SLC25A21, SAYSD1, GOLM2, PLCD4, TMX2, RABGAP1, ZBED8L, LIMK2, NAGPA, ASH2L, MED25, POLR3F, LRRC42, ARB2A, CBY1, MTG2, THAP10, NDUFA9, ZNF696, TMEM156, CIMAP1C, OXLD1, MAPK7,
LOC100132724, LOC100131564, HBP1, TAF6, EBLN3P, PSMC4, IRAG1, ABHD6, TRMT44, ERCC3, ENOSF1, RNF113A, GATD1, RRAGC, ACTRT3, LOC100287015, SGTB, FBXW8, EXO1, CHAC1, LOC439994, LTB4R2, RPUSD4, ARL2-SNX15, COPS4,
EEPD1, ACOX3, EOLA1, MBD2, CEP162, HSD17B10, TMCO6, AHCYL2, LOC100131193, EFCAB6, ACSF3, LHFPL2, ACO2, LOC386758, APAF1, PSIP1, CDK5RAP1, COL4A5, TBC1D25, SPIN2B, ZNF18, LRRC1, PALB2, TMPPE, MSL3B,
TRIM38, CCS, TTI2, ZNF594, IFITM2, HMGA1P7, ZNF584, SLEAR, KIF2C, ANKRD37, RNF20, LOC648987, ZNF271P, LRRIQ1, CUTC, H2BC8, JCHAIN, ADIPOR2, IL24, DNAI3, LOC283481, CNTNAP1, PYGO1, TLNRD1, LYL1,
CNNM2, MOCOS, NMB, TSSK3, PRKAR2A, CXCL2, SNHG9, SLC38A6, IFRD1, RICTOR, POP4, BCO1, RIGI, KBTBD4, TIMM10B, SHARPIN, LOC441177, ZNF32, C17orf107, STK4, SPRTN, LOC645513, ATP5MC2, EEF1G, EMSY,
LOC100288974, GUSB, NUDT18, COQ2, PPWD1, DHX38, DSCC1, UBE2G2, TMEM203, CMYA5, SNORA44, SLC4A1AP, CERS5, BBS9, JMJD6, SPAG9, TRIM35, ARFIP1, RHBDL2, LINC00471, PROX1, TSPAN14, SETD2, PRORSD1P, TAF2,
LOC389765, COQ4, ARL15, FKBP5, ZFP69B, ATP5MK, CIPC, PPCS, IFITM1, DPH7, LOC100505894, AKAP10, R3HDM1, NEIL2, CEP57L1, TMEM87A, UST, QTGAL, ZBTB8A, LOC202781, PTTG1, SLC35G1, CCT6B, STT3B, ARSK,
CFAP210, N4BP2, POLR2F, FBXW9, RAB33B, CCDC6, TNFRSF10A, LRBA, TUSC3, PICK1, LOC339290, LRRIQ3, RAVER1, RAB27A, TXNDC2, ZNF266, ZNF709, ACP2, POMT1, BET1L, PCDHGA1, THOC5, MRPS7, BEX4, ZNF460,
HSF2BP, C17orf75, LOC100505718, RANBP3L, CLLU1, AFG3L1P, IFIT3, SLC25A15, BBOF1, LOC284023, SNX1, SPATA24, ACAD10, TMEM258, MRM3, STK26, ZFTRAF1, UBE2T, PEX11G, LOC729506, H2AC17, HECA, NUFIP1, PRDM10-DT, CAPG,
ZNF837, LOC100271702, ANPEP, PSMG2, COPS2, NDP, TNFRSF10A-DT, URGCP, LOC100130987, C6orf52, NSL1, TRIM34, ZNF808, MRPL12, SCAMP2, B3GALT2, NME1, STX5, VAMP1, CTNS, ZNF260, MIR4741, MIR92B, MED12, DDX51,
DHCR7, NDUFA7, KIAA0408, KLHDC4, TMEM230, PRRC2C, SEC23A, IDUA, ZNF300P1, LNPEP, DHX57, MPST, GLMP, C4orf51, ZNF321P, B3GNT9, TBC1D8B, CAPRIN2, ZNF302, RALGAPA2, LOC100506660, FBXO22, BEST1, TMX4, CPNE8,
GPALPP1, TCP1, RPL7, LIN9, PCDHGA10, MTFR2, MCAT, TM4SF18, GSTM4, ZNF180, ZNF189, EFHD1, SREBF2, ZNF142, IPO13, ANKRD49, MINDY2, DELE1, ZNF284, GLYCTK, DBI, RAB1B, ZNF813, MLF1, H4C9,
EDEM2, ABL2, TUT4, LOC100128071, LOC595101, DRP2, SUPT7L, PEMT, CDC25A, KPTN, CSRNP3, IL36R, CENPBD1P, PABIR3, MIR548AD, SOS2, TIGD7, ACACA, GTSE1, MLL4, PEX3, MDM4, SGK1, STIP1, FAM135A,
H2BC14, MAGI1, COX7A2, FRK, LOC100505681, TRIM45, H2BC21, ZBTB41, HSPE1-MOB4, DYNLRB1, LOC100128881, CAVIN3, FAM185A, ANKRD26, RAD18, KRTAP4-9, TMEM14A, CFAP410, SETDB2, HSD17B7P2, C5orf46, POLR2K, ZNF346, ZNF615, ZNF420,
FBXO45, IGFBP6, ARK2N, STAG3L2, LRWD1, SLC38A9, DNAH7, WDR89, LOC284385, LINC01546, PCMTD1, SYNRG, LOC100129213, LOC100506895, PTDSS1, THOC1, ZNF784, KAT6A, ULBP2, MIR4767, ZNF223, GDAP2, NGDN, SCARF2, USP18,
ZNF614, KCTD4, HELB, TMEM205, ZNHIT1, TMEM243, CPAP, PDK1, LYSMD1, CDKL2, LOC646851, ZNF559-ZNF177, ACOT1, FTO, AOX1, NADSYN1, THSD1, CBX5, HS1BP3, ADAM17, STYX, TARS2, IFT74, GTPBP10, CXXC1P1,
ENPP2, DTX3L, LOC286059, DUSP10, EDRF1, GATD3, DNAAF11, EVI2B, SLC16A1, NUP107, WDFY3, YPEL3, ZNF492, ZNF671, KBTBD6, FKRP, KCNAB2, FLJ40852, ZNF780B, UQCR11, CASTOR1, GNS, NSMCE2, PHLPP1, SKIC3,
EFCAB7, COPE, SNAPC3, FADS2, SETDB1, PPP1R13L, KLF4, WDR7, WDSUB1, SLC71A2, SARS2, ZBTB3, MIB1, PTPA, RPLP1, HDAC1, KIF9, ACSM3, FAM234B, CNDP2, NUP188, PISD, TAF12, MBTPS1, ZCCHC17,
ERAL1, JAK3, LOC100506368, FGF14-IT1, NAXE, MTX3, LOC100506540, CEP43, ATG2B, DNAJC27, PLXDC2, NMRAL2P, TSPAN6, CHTOP, SPAG1, RPS2P32, SLC22A5, EXOSC7, MTIF2, TUBGCP6, H2BP1, TELO2, IMMP1L, NEK2, TOR1A,
LOC92249, CLYBL, ZNF487, AKR1C1, TFAM, POLA2, CTSC, MAPKAPK5, ATP2C1, CLPP, ZNF221, BRMS1, USE1, DEPDC5, PPP2R3B, LSM3, RIC8B, TEFM, CENPK, WWOX, PSMB3, SPNS1, DTYMK, SLC39A1, YES1,
H3C7, EMC4, ZNF623, COX5B, PILRB, RPP25L, MAGOH, RNF138P1, LOC100294362, SERPING1, TERC, ARL2, S100A3, NLN, RPS2, CDC14A, NDUFAF1, CMC1, LOC100009676, CAPS2, NIN, MIPOL1, NOLC1, LOC400657, DNAH6,
HOOK2, NXPE2, SPAG4, TMEM14B, MIR611, CD101, TRUB2, CLBA1, ZNRF2P1, TRAPPC14, H2BC11, ZGPAT, LOC728558, LETMD1, MIR3687, MIR933, FAM186A, GTF3C5, DHX35, RMND5A, MYBBP1A, TSPAN4, MANEA, RAD9A, LOC100288069,
EME2, TMPO, SF3B2, ZNF440, SLC38A10, OCRL, GLYR1, CAVIN2, MTARC2, RASSF3, LINC00548, BRAP, C9orf50, VMA21, RTN4IP1, RO60, SYNPO2, SMIM11, LOC100129046, IL17D, TMEM128, HYAL3, MDGA1, ZNF134, FAM149B1,
TIMM13, ZNF793, YIPF2, EIF2S3, MIR3649, CCDC159, SNX17, VEZT, MIR3173, ECT2L, SNORD58C, NUP54, PSMC2, C18orf54, NDUFS3, CSNK2A1, DEPP1, GCHFR, UEVLD, HSPB3, UQCR10, STAG3L4, COIL, DCTN5, EIF5A2,
RRP7A, RAD51AP1, STPG2, ZNF701, ADAT2, SNORD77, GARIN5A, CCDC83, PIGX, DERL2, ZFP69, C3AR1, PABIR1, ISY1-RAB43, ZNF33B, ISG15, SULF1, HSDL2, DDX19A, PHOSPHO2, KATNAL2, RELB, ST7-AS1, EDARADD, AKAP7,
SIAH1, FZD5, RFWD3, ZNF773, AGTR1, PKIA, ENDOV, IK, GSTM1, TMEM208, SPAG17, COQ7, SCARNA20, ALG8, KRTAP1-1, ZNF252P, H2AC8, MCRIP2, TRAPPC5, CLEC2B, PRMT5, FGF1, COX11, ZNF74, NBAS,
LOC284648, ALDH7A1, SENP2, PRTFDC1, CD99L2, RNLS, WASHC5, TRIM55, HPS3, IFT70B, PPME1, TIAM2, NIPSNAP3B, ADAMTS12, BICDL3P, ZNF573, TTLL1, GAN, MPHOSPH10, NSDHL, TOMM70, C22orf23, SCML1, PDPR, CLIP3,
TOMM22, TRIM13, RGS2, NUCB2, MBTD1, PPP1R42, MIR548C, HEXA, MIS18A, STOML2, MRPL47, TRAF3, FZD1, ZBTB20, TMEM250, LOC728752, DYNLRB2, ZNF582, SLC16A6, GJC1, LAMA2, LGALS3BP, GBP2, POLL, LOC284408,
ORMDL2, ARRDC2, PIGP, MRPS27, RSPH3, SNX25, VCF1, BCAS2, TCEA1, FERMT1, PEX11A, FRMD8, LOC728730, ZC3H3, NOP9, H4C8, NEURL2, VPS50, RSL1D1, S100A4, NSUN3, LOC100507053, CDCP2, LRRK2, DNAJC28,
ZNF462, CAD, WSB2, ZNF470, LYRM4, AIFM1, ABCB7, LOC441242, TRIP6, TSLP, SRRT, ZDHHC1, MIR4687, DDX55, PGP, GABARAPL2, ZKSCAN4, SUV39H2, USP2, MOB3A, UBTD1, MIR718, POLR3H, SSH2, FKBP3,
TIMMDC1, MAPK14, MCOLN1, SNORD35A, TOMM6, RRP7BP, NPAT, USP51, ARSL, XKR9, ZBTB45, TEX22, NMRK1, ANAPC1, STAT3, LRRC47, SKAP2, AIP, AKIRIN2-AS1, COPS3, DCAF17, ARMH3, LOC100506428, CDK11A, RAD51,
C2CD5, LOC730101, DPH5, RCN1, RPAP2, STAG3L3, USP15, SNRNP200, AP1AR, SNORD139, TBL3, TMEM8B, ARID4A, ZNF571, HCAR1, DBT, RUSC2, TMEM67, MTERF1, FRY, METTL26, CWC22, RPS5, TECPR1, ECD,
LRRC49, AFG3L2, TMEM161B, CHAC2, CKAP2, MALSU1, MAU2, RBM42, WDR93, UBE2E2, DENND2C, FSAF1, SLC22A4, HEXA-AS1, KCNN4, CRELD2, HSPE1, VPS26C, LOC285074, RFX3, THAP5, ALKBH6, SNF8, SIGMAR1, ZDHHC5,
MRPL58, ISG20L2, NDUFAF3, ELK1, NUDT16L1, SVIL, SLX4, LINC02913, AAR2, GATC, C11orf52, LOC100132352, PTPN23, TMED4, TRIOBP, STBD1, STT3A, MCM5, PABPC1L, TATDN3, TAB3, LOC100506930, ENTPD5, LOC284798, LINC02872,
LRRC40, KAT7, MAK16, ANKIB1, METTL23, MVD, MGC27382, NDUFV3, UVSSA, ERP44, SLC25A12, GYG1, EMC7, HNMT, ZDHHC6, CDIN1, ABCC5, HACL1, KLHL4, NOP14-AS1, ZNF69, CSPG4, RSPH1, C20orf96, CSTF2,
CACFD1, ELP4, BSDC1, RAB4B, LARP1B, CEP290, TMEM62, RPL7L1, PCDHGA3, CCDC12, ERCC6L2-AS1, BBS7, LOC728084, TMEM147, CDC25B, TEKT4P2, SYDE1, BSCL2, RNF25, KCTD13, WWP1, ABCA6, RAB4B-EGLN2, SNAP23, INTS15,
SCNM1, DNAJC30, GMDS, ZSCAN30, MTHFD2L, TSPAN9, C18ORF21, COA7, FER1L5, SLC35G2, ADRB2, NEU1, OSGEPL1, IMPA1, LOC100130992, AHSA1, NOP16, PRH1-PRR4, GCN1, POLE4, AIM2, LYRM7, STARD9, UQCRC2, POLR2J3,
BRD1, PAM16, ZNF391, ZNF589, USP6NL, TM4SF19, BTN2A1, WDR54, NIT2, NTPCR, PBXIP1, MED28, MX1, PPIB, OCEL1, CASP4, FBF1, TRAPPC2L, DUS2, LOC100506757, RNF19B, POLR1C, MTMR9LP, COPS7B, PIBF1,
PAN2, MOSPD3, MB, C1orf174, FAM66B, SLC9B1, ASB8, B9D2, AKAP13, HMOX1, ZCCHC10, PHAX, PCBP1-AS1, LRRC20, PDHB, HSPA6, ZNF765, METTL1, GPX1, LOC100507600, ZNF878, TP53TG1, KAZALD1, TSFM, PLSCR3,
LZTR1, DDX6, TMED8, NDUFA11, SSR4, SAP30, PYROXD2, FANCF, ZNF461, TMEM204, C1S, NHSL1, FTH1, CYP27A1, VWA3A, CALCRL, SIRAL1, PCLAF, SLC2A11, CDC23, MGAT2, CWF19L2, APTX, UBE2D4, DDO,
LOC100271836, LOC643650, WDR48, PODNL1, BCAS3, DFFA, TSTD2, CDK11B, GPATCH2, LOC340037, EPB41L5, FAM161B, CCNYL1, BACE2, MBD4, ARFIP2, LINC00114, C1GALT1C1, C10orf67, SEC16A, RAB11FIP2, IDH3B, SETD4, LOC100506874, ZBTB14,
MIR302B, TSPYL5, TVP23C, RPIA, POLE2, RFX7, DNAJB1, H2BC18, EIF2B5, CEP135, KLHDC1, CXCL8, BST1, MED7, RHOT1, C11orf71, PHTF1, MFSD1, PMS2, KATNAL1, SP140L, FUBP3, FLVCR1, FEN1, ZNF471,
ZNF528, SLC8B1, YIPF1, SLC35B1, ZNF783, PQBP1, TBC1D9, TMEM140, TTLL7, MPC1, BIN1, VMP1, LOC100288846, YPEL2, SPC24, NMI, BCR, ZNF547, ZNF81, TMEM120B, IST1, TRAK2, TIMM44, CLASP1, DPM1,
DDX54, LTBP3, CES2, MAN2C1, YIPF3, TMEM35A, VRK3, GLOD4, BCKDHB, FAM3A, APLP2, SLC19A2, SIRT1, PUS7L, H2BC6, SLC35E2B, LINC00313, LRRC73, IFITM3, FDPS, PRORP, GNL3L, TRIM5, OSMR, TADA2B,
ENDOG, ANGPTL1, DCAF11, SNAPC2, MIR548Z, ACO1, PSMD3, VPS13B, CCDC43, PHTF2, SLC26A6, SSBP1, LOC100132707, CFAP20DC, SPIDR, PFKL, IFT56, ZNF132, COA1, MCPH1, TIMP1, SNX27, VPS51, LOC100134713, ZNF397,
SLC7A11, CDK5RAP2, PPP2R3C, NIPSNAP1, CNPY4, SH3RF2, CMSS1, MARCHF3, PBLD, ACTL10, ZNF566, PCGF5, ERBB2, LOC100507564, EFCAB12, RNF123, POM121C, MIR4665, ROGDI, PEX7, CATSPERE, RAB11B, STRADB, LOC100130522, KRI1,
LOC100505826, SIRT5, SAMHD1, COQ10A, CETN2, MRPS12, SUOX, PARVA, UBXN8, RSRC1, LENG1, DYNC2I2, TMEM42, FAM216A, ANKRD44, VPS4A, LIPT1, ACTR5, HINFP, EPSTI1, DDX50, REV3L, ZMYM4, RFC3, H2BC26,
CCDC191, ZNF248, DIDO1, NDUFA1, SLC25A5-AS1, METTL27, FMO4, TM4SF19-DYNLT2B, HYKK, POP5, SCLY, MLKL, PARP10, ELL3, IFT172, NUDT16, SPHK1, ZFP36, THOC7, MIR3646, MYOCD, SETD3, LOC642846, ELOVL3, CWF19L1,
ZSCAN9, FIG4, RPS28, ASPHD1, GPRASP3, DDX59, YJU2, CDC40, STAT6, NUBP2, NPM3, MIR4271, SRSF11, CFAP91, SEC22C, PEX1, PIK3CA, LOC100505633, ZDHHC3, INKA2, APH1B, SNX15, TEX9, IKBKG, TPR,
CTR9, RBBP5, GET3, ACTBL2, RACGAP1, ABCD3, MGC72080, ABCD2, ZNF83, ZNF174, ZNF763, SYT12, OSBPL7, COLGALT1, SCO1, DFFB, SENP3, AKR1B1, C17orf67, ZFP90, TIGD6, SLAMF9, PLOD3, ZNF57, RTL3,
AP5Z1, PDIA3P1, FAM114A2, FANCB, TIMELESS, USF3, HSD17B7, RBIS, MRPL48, CREBL2, RTTN, MACIR, NFATC3, FBXO48, NDUFAF4, SPAG16, ATF5, LOC654342, EXOSC6, DNAJC6, ZNF329, GLCE, WDR31, RAB29, ZKSCAN3,
SPATA7, FHIP1B, LINC01547, TOX4, MID1, CCDC121, PRDM1, PNPT1, HOMER1, SNRPA, SP110, DNAJC18, MCCC1, PTRH2, LYVE1, POLR3D, TMEM39B, TMTC3, ZNF879, FLRT3, CCNF, LINC00518, DOLK, MRPS34, CSTPP1,
RPA1, MRPS23, ARMC1, SLC7A6OS, LOC100505738, POLR1G, CIAO2B, SLC67A2, C1QTNF6, MRPS14, ACTL6A, PCSK7, BUD13, TRAP1, NDOR1, SPTLC1, PIP4K2C, PMS2P3, EIF3M, IRAK1BP1, KIAA1586, DMAP1, PIGG, CABYR, PHOSPHO2-KLHL23,
SLC35E3, MOCS2, PCDHGC5, BPHL, TMEM94, NT5C3A, MPV17L2, SLC39A12, CCDC61, TMEM237, CHD8, JMJD8, NSMCE1, LOC148189, PDCD1LG2, VPS33A, LOC100131289, SNORD100, RAPGEF3, PXMP4, KLHL41, PIGM, PTPN22, SAC3D1, NEMP2,
MED16, PRECSIT, LOC100499227, DIS3, FMC1, RPS6KA4, CCZ1B, IL31RA, ISY1, OAS3, EXOSC9, MT1X, TUBE1, ZBED5, IPMK, CCDC87, CHMP1A, NKAPD1, SLC39A11, DDX42, PYCR1, STXBP4, SENP3-EIF4A1, LRIF1, MPPE1,
GNB1L, ZNF43, CCDC8, CTAGE1, NOC4L, ZNF501, LOC100126784, TPCN2, CYB561D2, MLX, SKA3, ZFAT, CREB3L4, TIMM21, PET100, DAB2IP, FNTA, AOPEP, FHOD3, C15orf40, CFAP126, OTUD1, CRAT, INTS4, CNNM4,
PCDHGB7, TAF5, DDX60, EMC3, HEXD, CREB5, ARHGAP12, LOC100130197, OSTM1, BORCS8-MEF2B, DRC1, GADD45A, TYMSOS, PACSIN2, AP3M1, MIR3189, ESD, PDS5B, SH3GL1, CAMLG, PLEKHM3, NLK, GSDMC, BTN2A3P, LOC729852,
NECAP1, ZNF747, ZNF182, LHFPL1, SRXN1, TVP23C-CDRT4, SLC25A27, KLHDC9, BRCA1, THAP4, RETREG3, SELENOF, DDX11, NDUFA5, LOC728024, MYL6B, S100A13, ZNF777, IFT52, NR1H2, ARSD, PIN4, ARSI, ORAI3, VWA5A,
SNORD27, CD46, DERA, ZBED3, CKLF-CMTM1, SLC17A5, FPR3, CCDC15, LOC283922, ZFP37, ZNF230, SPATA33, HASPIN, EIF5A, ING4, TMEM39A, ZNF10, ZSCAN2, ACBD6, MRPL44, RNF122, BTN3A3, ANKRD22, RBM4B, CEP104,
DHX58, RBMX2, OIP5, MSH6, RSU1, PER3, DPCD, PIK3R3, MIR591, VXN, AP5B1, NUF2, BORCS8, EXOC8, ARL6, GLRB, ZNF823, SHBG, EHD3, CCDC9, RNF181, ENDOD1, ZNF468, MRPL9, SNRNP40,
NUDT11, WDR3, USP12, PCDHGA2, POGLUT1, SFT2D1, FKTN, SELENOW, DNAJC27-AS1, NLRP3, GABPB2, ZXDA, CHLSN, CLOCK, ZNF331, NIPAL1, FAM13B, SBDSP1, LINS1, LOC100507462, MCM2, DNAAF4-CCPG1, AIG1, PEX5, RFT1,
ARTN, PRIM1, PIGH, C8orf33, PIGK, SMPD1, DNAJB11, AK9, TYW5, MIR3648-1, LOC645431, MED6, ZNF684, TAPBPL, FECH, ELMO2, LIPT2, THNSL1, SIRT2, BCKDHA, ZNF513, NRADDP, BCL2A1, TIGAR, TAF4B

Gene list: H3K27ac osteoblast hg19
